microRNA set: COL7A1
Species: Homo sapiens
Database: miEAA, NPInter mature

microRNAs (2):
hsa-miR-224-5p hsa-miR-760
